Transcription factor: E2F5 (E2F transcription factor 5)
Species: Homo sapiens
Database: ChEA3 tissue library, hematopoietic
Content: genes co-expressed with the factor in samples of this tissue

Co-expressed genes (300):
IRF4, RP11-640N20.1, RP11-471L13.3, HECTD1, TTC21A, HRK, IGLJ1, IGKJ2, ZNF776, IGKJ5, RP11-433O3.1, IGKJ1, RP11-777B9.4, RP11-18O11.2, AIFM2, TSSK2, GAB3, RP11-75L1.2, IGKJ3, MAP2K4, CLEC2D, ZNF454, AC006994.1, APBB2, PRKCB,
CD79B, SLC25A16, RGS17, KCTD18, RP11-123M21.2, NT5DC1, DDX60L, PDZK1, SATB1, RUFY2, DPY19L2P2, KHDRBS3, PSCA, SHROOM2P1, RP11-217F16.1, ZNF530, AC005300.5, RPL4P6, CLASP1, SNTB2, AP1B1P2, CCDC27, ABL2, THUMPD1, NOL9,
RGPD8, ZNF852, PCDHB11, ANKRD65, NLRC3, OSGIN1, MOGAT3, RP1-34L19.1, CCDC38, USP42, FAM32BP, YWHAQP5, QRSL1, PDE4C, CLN5, ST7L, RP11-347C12.3, RPL36AP41, XKR4, ISG20, FERP1, ADAM29, CLEC17A, RP11-712B9.6, MAPT,
RP11-83M16.3, RSPH10B, RSPH10B2, CHST15, KCNC2, QDPR, FAM171A2, ANKRD10, CTXND1, FBXO40, RP11-361A23.2, AC005086.2, KLF8, MDM4, RERG, CTNNA2, MAS1, ZNF526, CCDC191, PBLD, NOSTRIN, MAPK8IP2, RP5-961K14.2, RP13-580B18.2, RPL35AP33,
HYDIN, MOCS3, RASAL1, AOC4P, CEP250, CRYZL1, TSPAN10, SLC28A2, CLEC4M, AFF3, SLC12A8, CDHR3, DDX25, PPP1R3G, ZNF843, CTB-70D19.1, SLITRK5, C1QTNF8, IGKV2D-14, PAK1, GTF2IP6, E2F3P2, PALM, RP11-141C7.2, CACNA1G,
VN1R93P, PIGR, AC092933.4, LRRD1, MAP1LC3B, AC254788.1, KANK2, ASGR1, KLHL34, STRA6, OTP, CCDC24, SETP21, SSTR2, POLR2J4, RP11-324J13.3, CLCN2, ZIK1P1, ZNF154, IGKJ4, FAM74A4, GTF2IP2, RP11-451G4.2, SLC68A2P, TYRO3,
GPR34, UGT8, SARDH, SLC29A4, TMC3, NPHP1, ACSM1, HCN1, NXF5, HYAL1, SCIN, RP11-212P7.1, ATP1B4, CREG2, FMO3, BMP7, TCF23, FAM8A4P, UNC79, CRYGS, PTGIS, BCAS4, ASAH2B, PLA2G4C, RP11-1109M24.7,
DNAJB7, MZT1, SGO2, NPTXR, CFAP74, ARHGAP42P5, SAA2, ARRDC5, FAM131A, POPDC1, KIR3DX1, RP1-272E8.1, DACT3, SV2C, AC013470.8, DRC7, ZNF382, SRSF6, WNT9B, PRR27, CYP4F8, THOC2, GRK7, KRT15, TACC2,
GSG1, FITM2, EEF1A1P9, NCOR1, TFAP4, GTF2IRD2, TRIM16L, GLB1L3, AC002429.5, RPL12P48, FBXO27, CCNYL2, CA5A, SEC14L6, CCDC163, COLEC11, OPA3, KCNJ5, SYT8, EYS, ACKR2, DNAAF6, CA6, AC110926.4, ZBED10P,
ZNF224, ZNF483, MTND5P19, CEP164P1, FAM3A, CYP2B6, APOC1P1, ARHGEF4, SIX4, CHST6, RP11-617J18.1, MARCHF9, CTD-2245F17.3, HERC2P8, HNRNPH1, AC074019.2, PGBD1, RP11-367J7.4, CIAO3, LIN52, TIPE1, KLB, CABP4, ZKSCAN3, CCBE1,
UPK3BL1, TINCR, SLC19A4P, CTC-543D15.1, HERC6, SLC30A2, HERC2P5, ZNF716, ADAMTS4, IGDCC3, SYNPO2L, GBP6, KSR2, TRMT10B, PLXNA3, NPHS1, GDA, FLJ42102, MAGEA10, PLPP2, AGBL1, ZNF969P, NUP88, IKZF3, RP11-307A17.2,
AC004381.8, KCNK3, ORC4, ITGA1, CYP2W1, HAP1, SRGAP3, SACK1C, HAMP, C3orf70, RP11-59H7.1, PARD6B, ZNF19, TTC16, DNAJC18, HRG, GGT6, LONRF2, C1QTNF2, USP49, BMS1, FAM151B, PRELID3A, LCTL, RP11-44F14.1
